GO term: negative regulation of ovulation
Species: Rattus norvegicus
Database: Gene Ontology annotations
Description: Any process that stops, prevents, or reduces the frequency, rate or extent of ovulation, the release of a mature ovum/oocyte from an ovary.
Identifier: GO:0060280
Parent terms: is a negative regulation of multicellular organismal process; is a regulation of ovulation; is a negative regulation of reproductive process
Regulates: negatively regulates ovulation
Aspect: biological process
Evidence codes: ISO sequence orthology

Genes annotated directly (1):
- Gpr149 (G protein-coupled receptor 149): acts upstream of or within, ISO
